Gene list: G402
Species: Homo sapiens
Database: Harmonizome dataset CCLE Cell Line Gene Mutation Profiles
Description: A human cell line derived from some renal leiomyeloblastoma (Experimental Factor Ontology, EFO_0002180)
Set type: cell line
Association: gene-cell line associations by mutation of gene in cell line
Measurement: gene mutation by hybrid capture sequencing

Genes (86):
ACACA, ADAM17, ADAM28, ADCK1, ADGRG4, AFF1, AKAP12, AKAP9, ALPK2, BCR, BTG1, CEP43, CLTCL1, CNTRL, CREB3L2, CSF1R, CSMD3, CTNNB1, CTSV, CUBN, CXCL12, CYP1B1, DGKB, DYRK1A, DYRK4,
EPHA5, EPHA6, ETV1, FGFR3, FLI1, FN1, GRIA3, GUCY1A2, GUCY2C, HIF1A, HSP90B1, ILK, KSR2, LTK, MAML3, MAP2K6, MAP3K1, MAP3K14, MAST2, MCM3AP-AS1, MLLT3, MSH3, MSI2, NCAM1, NCOA3,
NEK3, NF1, NLK, NPM1, NPR1, NR1H2, NUP214, PAX3, PDGFRA, PDPK1, PIK3C2A, PIP5K1B, PNCK, PPM1E, PREX2, PRKD3, PRKDC, PSIP1, PTK6, RBPJ, ROBO2, RPS6KB1, RPS6KL1, STAT1, STK25,
STK31, TLK1, TLN1, TMEM123, TNK2, TNRC6B, TRPS1, TSC2, UBE3B, VEGFC, ZNF423
